Relations of Homo sapiens GATAD2A in curated interaction databases, through Pathway Commons

GATAD2A interacts with ACTC1 (BioGRID) [PMID 30890647]; AMPD2 (BioGRID) [PMID 35831314]; APPBP2 (IntAct/BioGRID) [PMID 28514442]; ARHGEF19 (IntAct/BioGRID) [PMID 32203420]; ARID4B (BioGRID) [PMID 24981860]; ASF1A (BioGRID) [PMID 34079125]; ATG16L1 (BioGRID) [PMID 30196744]; ATRX (BioGRID) [PMID 34780483]; BCL11A (BioGRID) [PMID 24981860]; BCL11B (BioGRID) [PMID 33961781]; BEND3 (BioGRID) [PMID 33961781]; BPTF (BioGRID) [PMID 24981860]; BRD2 (BioGRID) [PMID 31753913]; BRD3 (BioGRID) [PMID 30554943, 31753913]; BRD4 (BioGRID) [PMID 30554943, 32416067]; BRMS1L (BioGRID) [PMID 24981860]; BTF3L4 (BioGRID) [PMID 33961781]; C17orf49 (BioGRID) [PMID 24981860]; C9orf78 (BioGRID) [PMID 35241646]; CAPRIN1 (BioGRID) [PMID 35831314]; CBFA2T3 (BioGRID) [PMID 32296183]; CCNF (BioGRID) [PMID 33729478, 36114006]; CCNL2 (BioGRID) [PMID 33961781]; CDC5L (IntAct) [PMID 20467437]; CDK11A (BioGRID) [PMID 36736316].
GATAD2A interacts with CDK11B (BioGRID) [PMID 36736316]; CDK2AP1 (IntAct/BioGRID) [PMID 24981860, 25123934, 26496610, 28514442, 33283408, 33961781]; CDK2AP2 (BioGRID) [PMID 33283408]; CENPA (BioGRID) [PMID 34079125]; CHAF1A (BioGRID) [PMID 24981860]; CHAF1B (BioGRID) [PMID 24981860]; CHD3 (IntAct/DIP/BioGRID) [PMID 22939629, 24981860, 25150861, 26344197, 28514442, 28977666 and 2 more]; CHD4 (IntAct/DIP/BioGRID) [PMID 21555454, 22939629, 24981860, 25150861, 28514442, 28977666 and 4 more]; CHD5 (IntAct/BioGRID) [PMID 25247294, 28514442, 33961781]; CHD7 (BioGRID) [PMID 21532573]; CIC (BioGRID) [PMID 29844126]; CPNE5 (IntAct/BioGRID) [PMID 28514442]; CREBBP (BioGRID) [PMID 28680062]; CSNK2A1 (IntAct/BioGRID) [PMID 32707033, 35271311, 36736316]; CSNK2A2 (BioGRID) [PMID 35271311, 36736316]; CSNK2A3 (BioGRID) [PMID 36736316]; CSNK2B (BioGRID) [PMID 35271311]; CTBP1 (IntAct) [PMID 35016035]; CTBP2 (BioGRID) [PMID 30585266]; DEK (BioGRID) [PMID 35831314]; DLD (IntAct/BioGRID) [PMID 29128334]; DOT1L (BioGRID) [PMID 35850772]; DPF2 (BioGRID) [PMID 28533407]; DPY30 (BioGRID) [PMID 24981860]; EED (BioGRID) [PMID 24981860].
GATAD2A interacts with EFTUD2 (BioGRID) [PMID 28515276]; EIF1AX (BioGRID) [PMID 33961781]; EIF4B (IntAct/BioGRID) [PMID 30021884]; ELAVL1 (BioGRID) [PMID 19322201]; EML4 (BioGRID) [PMID 35831314]; ERCC6 (BioGRID) [PMID 26030138]; EZH2 (BioGRID) [PMID 24981860, 27634302]; FAM120A (BioGRID) [PMID 35831314]; FAM219A (IntAct/BioGRID) [PMID 26186194, 28514442, 33961781]; FBXO44 (BioGRID) [PMID 33357448]; FYN (BioGRID) [PMID 33961781]; GATA4 (BioGRID) [PMID 35182466]; GATAD1 (BioGRID) [PMID 24981860]; GATAD2B (DIP/BioGRID) [PMID 24981860, 25150861, 26344197]; GOLGA2 (IntAct) [PMID 32296183]; GRHL1 (IntAct) [PMID 35013237]; H2AC20 (BioGRID) [PMID 16415179]; H2AX (BioGRID) [PMID 28242625]; H2AZ1 (BioGRID) [PMID 28242625, 35271311]; H2BC10 (BioGRID) [PMID 34079125]; H2BC21 (BioGRID) [PMID 16415179, 35271311]; H2BC3 (BioGRID) [PMID 27248496]; H2BC4 (BioGRID) [PMID 34079125]; H2BC6 (BioGRID) [PMID 34079125]; H2BC7 (BioGRID) [PMID 34079125].
GATAD2A interacts with H2BC8 (BioGRID) [PMID 34079125]; H3-3A (BioGRID) [PMID 36089195]; H3-3B (BioGRID) [PMID 36089195]; H3C1 (IntAct/BioGRID) [PMID 16415179, 26527279, 29568061, 34079125, 36089195]; H3C10 (IntAct/BioGRID) [PMID 16415179, 26527279, 29568061, 34079125, 36089195]; H3C11 (IntAct/BioGRID) [PMID 16415179, 26527279, 29568061, 34079125, 36089195]; H3C12 (IntAct/BioGRID) [PMID 16415179, 26527279, 29568061, 34079125, 36089195]; H3C2 (IntAct/BioGRID) [PMID 16415179, 26527279, 29568061, 34079125, 36089195]; H3C3 (IntAct/BioGRID) [PMID 16415179, 26527279, 29568061, 34079125, 36089195]; H3C4 (IntAct/BioGRID) [PMID 16415179, 26527279, 29568061, 34079125, 36089195]; H3C6 (IntAct/BioGRID) [PMID 16415179, 26527279, 29568061, 34079125, 36089195]; H3C7 (IntAct/BioGRID) [PMID 16415179, 26527279, 29568061, 34079125, 36089195]; H3C8 (IntAct/BioGRID) [PMID 16415179, 26527279, 29568061, 34079125, 36089195]; H4C1 (BioGRID) [PMID 16415179, 30804502]; H4C11 (BioGRID) [PMID 16415179, 30804502]; H4C12 (BioGRID) [PMID 16415179, 30804502]; H4C13 (BioGRID) [PMID 16415179, 30804502]; H4C14 (BioGRID) [PMID 16415179, 30804502]; H4C15 (BioGRID) [PMID 16415179, 30804502]; H4C16 (BioGRID) [PMID 16415179, 30804502]; H4C2 (BioGRID) [PMID 16415179, 30804502]; H4C3 (BioGRID) [PMID 16415179, 30804502]; H4C4 (BioGRID) [PMID 16415179, 30804502]; H4C5 (BioGRID) [PMID 16415179, 30804502]; H4C6 (BioGRID) [PMID 16415179, 30804502].
GATAD2A interacts with H4C8 (BioGRID) [PMID 16415179, 30804502]; H4C9 (BioGRID) [PMID 16415179, 30804502]; HAT1 (BioGRID) [PMID 24981860]; HDAC1 (IntAct/DIP/BioGRID) [PMID 16738318, 21258344, 22939629, 23752268, 24981860, 25150861 and 7 more]; HDAC2 (IntAct/DIP/BioGRID) [PMID 21258344, 22939629, 23752268, 24981860, 25150861, 26949739 and 5 more]; HDLBP (BioGRID) [PMID 36244648]; HEXIM1 (BioGRID) [PMID 29845934]; HJURP (BioGRID) [PMID 24981860]; HMG20A (IntAct/BioGRID) [PMID 26496610]; HMGXB4 (BioGRID) [PMID 24981860]; IKZF1 (IntAct/BioGRID) [PMID 28514442, 35583604]; IKZF3 (BioGRID) [PMID 35583604]; INTS12 (BioGRID) [PMID 33961781]; JUN (IntAct) [PMID 25609649]; KAT2B (IntAct/HPRD) [PMID 16415179]; KLF12 (IntAct/BioGRID) [PMID 35140242]; KLF3 (IntAct/BioGRID) [PMID 35140242]; KPNA1 (IntAct/BioGRID) [PMID 26496610, 33961781]; KPNA2 (BioGRID) [PMID 33961781]; KRAS (IntAct/BioGRID) [PMID 26496610]; KRT32 (IntAct/BioGRID) [PMID 32296183]; KRT34 (IntAct/BioGRID) [PMID 32296183]; KRT40 (IntAct/BioGRID) [PMID 25416956]; LIN37 (BioGRID) [PMID 24981860]; LIN52 (BioGRID) [PMID 24981860].
GATAD2A interacts with LIN9 (BioGRID) [PMID 24981860]; LRRK2 (IntAct) [PMID 31046837]; MACROH2A1 (BioGRID) [PMID 28242625]; MAP1LC3B (BioGRID) [PMID 31006538]; MBD2 (IntAct/BioGRID/HPRD) [PMID 12183469, 16415179, 24981860, 25753662, 26264872, 26344197 and 6 more]; MBD3 (IntAct/BioGRID/HPRD) [PMID 12183469, 16738318, 22939629, 24981860, 25123934, 26344197 and 4 more]; MBD3L1 (IntAct/BioGRID) [PMID 26186194, 28514442, 32296183, 33961781]; MBD3L2 (BioGRID) [PMID 33961781]; MCM2 (IntAct) [PMID 16415179]; MECOM (BioGRID) [PMID 30462309, 33961781]; MEN1 (BioGRID) [PMID 35850772]; MEPCE (BioGRID) [PMID 29845934]; MSH6 (BioGRID) [PMID 35831314]; MTA1 (IntAct/DIP/BioGRID) [PMID 24981860, 25150861, 26028330, 26344197, 28514442, 33961781]; MTA2 (IntAct/DIP/BioGRID) [PMID 22939629, 24981860, 25150861, 26344197, 28514442, 33283408 and 2 more]; MTA3 (IntAct/DIP/BioGRID) [PMID 21258344, 24981860, 25150861, 26344197, 28514442, 33961781]; MTF2 (BioGRID) [PMID 24981860]; MYBL2 (BioGRID) [PMID 24981860]; MYC (BioGRID) [PMID 29467282, 30415952]; NABP2 (IntAct/BioGRID) [PMID 26496610]; NFATC2 (BioGRID) [PMID 27637333]; NLE1 (BioGRID) [PMID 37689310]; NR2C2 (BioGRID) [PMID 30463901]; NR3C1 (BioGRID) [PMID 31182584]; NTMT1 (IntAct) [PMID 16415179].
GATAD2A interacts with NUP43 (BioGRID) [PMID 37689310]; OBSL1 (BioGRID) [PMID 24711643]; PAK4 (IntAct/HPRD) [PMID 16169070]; PARP1 (BioGRID) [PMID 35271311]; PHF1 (BioGRID) [PMID 24981860]; PHF20L1 (IntAct/BioGRID) [PMID 26186194, 28514442]; PINK1 (BioGRID) [PMID 31300519]; PLCB3 (BioGRID) [PMID 33961781]; PLEKHA4 (BioGRID) [PMID 31091453]; PML (BioGRID) [PMID 34795231]; POLR1E (BioGRID) [PMID 34079125]; POLR1G (BioGRID) [PMID 34079125]; PPP4R3A (BioGRID) [PMID 35831314]; PRDM16 (BioGRID) [PMID 30462309]; PRKN (BioGRID) [PMID 35256949]; PRPS2 (BioGRID) [PMID 33961781]; PSMA5 (BioGRID) [PMID 34831298]; PSME3 (IntAct/BioGRID) [PMID 26186194, 28514442, 33961781]; PTBP3 (IntAct) [PMID 22575643]; PUS7 (BioGRID) [PMID 33961781]; PWWP2A (BioGRID) [PMID 24981860]; RAB3GAP2 (BioGRID) [PMID 35831314]; RABL6 (BioGRID) [PMID 35831314]; RAF1 (BioGRID) [PMID 36244648]; RBBP4 (IntAct/DIP/BioGRID) [PMID 16738318, 22939629, 24981860, 25150861, 27705803, 28514442 and 4 more].
GATAD2A interacts with RBBP5 (BioGRID) [PMID 35831314, 37689310]; RBBP7 (IntAct/DIP/BioGRID) [PMID 16738318, 22939629, 24981860, 25150861, 26186194, 27705803 and 4 more]; RBM25 (BioGRID) [PMID 35831314]; RBPJ (IntAct/BioGRID) [PMID 25609649]; RCOR1 (BioGRID) [PMID 35831314]; RECQL4 (BioGRID) [PMID 29229926]; RIGI (BioGRID) [PMID 32513696]; RNF113A (BioGRID) [PMID 35819319]; RUNX1 (BioGRID) [PMID 28533407]; RUVBL1 (BioGRID) [PMID 26344197]; SALL1 (BioGRID) [PMID 33961781, 34795231]; SALL4 (BioGRID) [PMID 33961781]; SAP130 (BioGRID) [PMID 24981860]; SAP30 (BioGRID) [PMID 24981860]; SHPRH (BioGRID) [PMID 24981860]; SIN3A (BioGRID) [PMID 24981860]; SIN3B (BioGRID) [PMID 24981860]; SMARCA1 (BioGRID) [PMID 24981860]; SMARCA5 (BioGRID) [PMID 24981860]; SMARCC2 (BioGRID) [PMID 35831314]; SMC2 (BioGRID) [PMID 33961781]; SNRNP40 (BioGRID) [PMID 37689310]; SNRNP70 (BioGRID) [PMID 35831314]; SNW1 (IntAct) [PMID 20467437]; SOX2 (IntAct/BioGRID) [PMID 21532573, 23667531].
GATAD2A interacts with SOX5 (IntAct/BioGRID) [PMID 35140242]; SOX6 (IntAct/BioGRID) [PMID 35140242]; SPOP (BioGRID) [PMID 29996942]; SRSF1 (BioGRID) [PMID 35831314]; SSRP1 (BioGRID) [PMID 35271311]; STMN2 (BioGRID) [PMID 33961781]; SUDS3 (BioGRID) [PMID 24981860]; SUGP1 (BioGRID) [PMID 33961781]; SUZ12 (BioGRID) [PMID 24981860, 27634302]; SYVN1 (BioGRID) [PMID 35271311]; TBX5 (BioGRID) [PMID 35182466]; TCF20 (IntAct/BioGRID) [PMID 26496610]; TERF2IP (BioGRID) [PMID 34079125]; THRSP (BioGRID) [PMID 33961781]; TIPARP (BioGRID) [PMID 35439318]; TLK2 (IntAct) [PMID 33323470]; TNRC6A (BioGRID) [PMID 28813667]; TOP2A (BioGRID) [PMID 35271311]; TP53 (BioGRID) [PMID 34795231]; TRIM25 (BioGRID) [PMID 29117863]; TRIM67 (BioGRID) [PMID 36215168]; TRPS1 (BioGRID) [PMID 33961781]; USP47 (BioGRID) [PMID 35831314]; VCP (BioGRID) [PMID 35831314]; XRCC6 (BioGRID) [PMID 30585729].
GATAD2A interacts with ZBTB2 (BioGRID) [PMID 33301849]; ZBTB46 (IntAct/BioGRID) [PMID 26186194, 28514442, 33961781]; ZBTB7A (BioGRID) [PMID 26446488]; ZMYND8 (IntAct/BioGRID) [PMID 25593309, 26496610, 28514442, 31753913, 33961781]; ZNF219 (IntAct/BioGRID) [PMID 26186194, 28514442, 33961781]; ZNF330 (BioGRID) [PMID 34079125]; ZNF512B (BioGRID) [PMID 24981860, 33961781]; ZNF592 (IntAct/BioGRID) [PMID 28514442, 33961781]; ZNF687 (IntAct/BioGRID) [PMID 26496610, 28514442, 33961781]; ZNF827 (IntAct/DIP/BioGRID) [PMID 25150861]; ZNRD2 (BioGRID) [PMID 33961781]; ZRANB1 (BioGRID) [PMID 35944360].
GATAD2A is in a complex with CHD3 (IntAct/CORUM) [PMID 11102443, 14681455, 16428440, 21734722, 23340908, 23791785 and 3 more]; CHD4 (IntAct) [PMID 14681455, 16428440, 21734722, 23340908, 23791785, 24920672 and 2 more]; GATAD2B (IntAct) [PMID 14681455, 16428440, 21734722, 23340908, 23791785, 24920672 and 2 more]; HDAC1 (IntAct/CORUM) [PMID 11102443, 14681455, 16428440, 21734722, 23340908, 23791785 and 3 more]; HDAC2 (IntAct/CORUM) [PMID 11102443, 14681455, 16428440, 21734722, 23340908, 23791785 and 3 more]; MBD2 (IntAct/CORUM) [PMID 11102443, 14681455, 16428440, 21734722, 23340908, 23791785 and 3 more]; MBD3 (IntAct/CORUM) [PMID 11102443, 14681455, 16428440, 21734722, 23340908, 24920672 and 2 more]; MTA1 (IntAct) [PMID 14681455, 16428440, 21734722, 23340908, 23791785, 24920672 and 2 more]; MTA2 (IntAct/CORUM) [PMID 11102443, 14681455, 16428440, 21734722, 23340908, 23791785 and 3 more]; MTA3 (IntAct) [PMID 14681455, 16428440, 21734722, 23340908, 23791785, 24920672 and 2 more]; RBBP4 (IntAct/CORUM) [PMID 11102443, 14681455, 16428440, 21734722, 23340908, 23791785 and 3 more]; RBBP7 (IntAct/CORUM) [PMID 11102443, 14681455, 16428440, 21734722, 23340908, 23791785 and 3 more]; RCOR1 (CORUM) [PMID 11102443].